GO term: response to caloric restriction
Species: Canis lupus familiaris
Database: Gene Ontology annotations
Description: A change in state or activity of a cell or an organism (in terms of movement, secretion, enzyme production, gene expression, etc.) as a result of a caloric restriction, insufficient food energy intake.
Identifier: GO:0061771
Parent terms: is a response to stress; is a response to nutrient levels
Aspect: biological process
Evidence codes: IEA electronic annotation

Genes annotated directly (1):
- APOE (apolipoprotein E): involved in, IEA
